# Grasp reflex

Organism: Homo sapiens
Source: Human Phenotype Ontology gene annotations

A type of primitive reflex that can be elicated when the hand of the examiner is gently inserted into the palm of the patient's hand. The palmar surface is stroked or simply touched. The flexor surfaces of the fingers may be stimulated also by the examiner's fingers. The stimulus should be in a distal direction. With a positive response, the patient grasps the examiner's hand with variable strength and continues to grasp as the examiner's hand is moved. Ability to release the grip voluntarily depends on the activity of the reflex; some patients can do so readily, while others can even be lifted off the bed, since the grasp has such power [NCBI Books:NBK395].

Genes with this phenotype in their diseases (3):
- AARS1 (alanyl-tRNA synthetase 1): leukoencephalopathy, hereditary diffuse, with spheroids 2 (OMIM:619661, 1/2)
- PIGA (phosphatidylinositol glycan anchor biosynthesis class A): multiple congenital anomalies-hypotonia-seizures syndrome 2 (OMIM:300868, 1/1)
- TUBB3 (tubulin beta 3 class III): Cortical dysgenesis with pontocerebellar hypoplasia due to TUBB3 mutation (ORPHA:300570, occasional)

Identifier: HP:0030903
Synonyms: Palmar grasp reflex
Parent terms: is a Primitive reflex
